Organism: Homo sapiens
Source: Rat Genome Database disease ontology annotations
Evidence codes: IAGP association of genotype and phenotype

Genes annotated directly (2):
- ADAMTS10 (ADAM metallopeptidase with thrombospondin type 1 motif 10): IAGP from ClinVar; IAGP from OMIM; IAGP from ClinVar PMID:15368195; 3 more
- LTBP2 (latent transforming growth factor beta binding protein 2): IAGP from ClinVar

Disease: Weill-Marchesani syndrome 1
A Weill-Marchesani syndrome that has material basis in homozygous or compound heterozygous mutation in the ADAMTS10 gene on chromosome 19p13.
Identifier: DOID:0061273
Synonyms: ADAMTS10-RELATED CONDITION; WMS1
Parent terms: is a Weill-Marchesani syndrome; is a autosomal recessive disease
